Cell type: Neural progenitor cell, Eye
Species: Homo sapiens
Database: CellMarker 2.0
Papers: Amniotic fluid promotes the appearance of neural retinal progenitors and neurons in human RPE cell cultures. Molecular vision 2013 (PMID 24265548)
Tissue: Eye
Condition: normal

Marker genes (1):
- Nestin: experiment (PMID 24265548)
